# nuclear mRNA surveillance

Organism: Sus scrofa
Source: Gene Ontology annotations
Aspect: biological process
Evidence codes: IBA biological aspect of ancestor; IEA electronic annotation

A process that identifies and degrades defective or aberrant mRNAs within the nucleus.

Genes annotated directly (3):
- EXOSC4 (exosome component 4): involved in, IBA; IEA
- EXOSC9 (exosome component 9): involved in, IBA; IEA
- XRN1 (5'-3' exoribonuclease 1): involved in, IEA

Genes annotated directly: involved in, IBA (4):
- EXOSC6 (exosome component 6)
- EXOSC8 (exosome component 8)
- HNRNPM (heterogeneous nuclear ribonucleoprotein M)
- EXOSC7 (exosome component 7)

Further genes annotated to more specific terms (6):
A0A8W4FAS7, DIS3, MAGOH, MAGOHB, SWT1, ZCCHC7

Identifier: GO:0071028
Synonyms: nuclear aberrant mRNA catabolic process; nuclear mRNA quality control
Parent terms: is a nuclear-transcribed mRNA catabolic process; is a nuclear RNA surveillance
Child terms with annotated genes: nuclear mRNA surveillance of spliceosomal pre-mRNA splicing (3); nuclear mRNA surveillance of mRNA 3'-end processing (2); nuclear mRNA surveillance of mRNP export (1)
